Infantile Neuroaxonal Dystrophy
Homo sapiens, DisGeNET, all sources

UMLS: C0270724
Class: Disease or Syndrome

Score 0.3 or more (3):
PLA2G6, NAGA, TECPR2

Score below 0.1, mostly text-mined (14):
- PANK2 (pantothenate kinase 2)
- PLB1 (phospholipase B1)
- PLA2G1B (phospholipase A2 group IB)
- YWHAZ (tyrosine 3-monooxygenase/tryptophan 5-monooxygenase activation protein zeta)
- FA2H (fatty acid 2-hydroxylase)
- FTL (ferritin light chain)
- PLA2G4A (phospholipase A2 group IVA)
- SNCA (synuclein alpha)
- TOMM20 (translocase of outer mitochondrial membrane 20)
- ATP13A2 (ATPase cation transporting 13A2)
- PANK1 (pantothenate kinase 1)
- SEMA6A (semaphorin 6A)
- C19orf12 (chromosome 19 open reading frame 12)
- NALCN (sodium leak channel, non-selective)
